microRNA set: mir-4315
Organism: Homo sapiens
Source: miEAA, miRBase Family precursor

microRNAs (2):
- hsa-mir-4315-1
- hsa-mir-4315-2
